microRNA set: hsa-circ-0014359
Species: Homo sapiens
Database: miEAA, NPInter mature

microRNAs (1):
hsa-miR-153-3p
